NONHSAG013514
Homo sapiens, miEAA, NPInter precursor

microRNAs (3):
- hsa-mir-107
- hsa-mir-6838
- hsa-mir-150
